Organism: Canis lupus familiaris
Source: Gene Ontology annotations
Aspect: molecular function
Evidence codes: IBA biological aspect of ancestor

Genes annotated directly (2):
- MAPK10: enables, IBA
- MAPK9: enables, IBA

GO term: JUN kinase activity
Catalysis of the reaction: JUN + ATP = JUN phosphate + ADP. This reaction is the phosphorylation and activation of members of the JUN family, a gene family that encodes nuclear transcription factors.
Identifier: GO:0004705
Synonyms: JNK
Parent terms: is a MAP kinase activity
